# uterus morphogenesis

Organism: Bos taurus
Source: Gene Ontology annotations
Aspect: biological process
Evidence codes: IEA electronic annotation

The process in which anatomical structures of the uterus are generated and organized.

Genes annotated directly (2):
- NIPBL (NIPBL cohesin loading factor): involved in, IEA
- STRA6 (signaling receptor and transporter of retinol STRA6): involved in, IEA

Identifier: GO:0061038
Parent terms: is a developmental process involved in reproduction; is a animal organ morphogenesis; part of uterus development
